Set: hsa-miR-4419a
Species: Homo sapiens
Database: Harmonizome dataset TargetScan Predicted Conserved microRNA Targets
Link: http://www.targetscan.org/cgi-bin/targetscan/vert_70/targetscan.cgi?mirg=hsa-miR-4419a
Set type: microRNA
Association: target gene-microRNA associations predicted using conserved miRNA seed sequences
Measurement: association by computational motif search

Genes (314):
SMAD3, LEMD2, SHMT2, IL7R, TUBB, OXGR1, ABHD2, SART3, SPTLC2, PHF23, NELFE, MAPRE1, EIF4EBP1, GMPPB, PIKFYVE, MAX, CD5L, ERI3, NIPSNAP1, GRB7, ARPC1B, THAP8, PTMS, PHB2, UBE2Q1,
OPHN1, CHD3, MIP, TRANK1, KLK4, ATP13A3, ATP1B2, LOXL4, CAMKMT, SFXN3, KLK14, VEGFA, C1QC, CPNE6, GSK3A, MPP2, RAC3, MAPKAPK2, SURF4, CNN1, RTKN2, SLC25A44, MAT1A, PLA2G2D, SIT1,
GABRG2, GLS, RPRD2, CIDEC, KPNA1, KIF3B, ACVR2A, JPH4, MAST3, EPHB3, ANKRD23, CNTFR, FPGS, CREB3L1, AGAP2, SPRYD4, NDRG1, SEPHS2, UBE2D3, TMEM266, NOTCH3, UBE2Z, HOXD13, EYA3, NME9,
RHOBTB2, CACNA1E, DCAF11, C2CD2L, USP9X, LIMD2, KLHL9, TNR, CANX, GNPDA1, TTLL4, AREL1, ARF3, PLXNA4, S100A16, KIF5A, ZFP91, PRR29, AAK1, FKBP4, TANC2, IQSEC2, IRF1, GMPPA, DLG3,
IMPDH1, LRATD2, C20orf96, TET3, MEX3A, COPS7B, IL2RG, EFNB1, KDM2A, PLCB3, ATF7, HIC1, WNT4, SYNGAP1, IKZF4, DUSP2, SIRPA, SLC12A6, ST8SIA2, HOXD9, ELK4, EIF1, CDIN1, PRSS54, DAB2IP,
CDC42SE1, BICDL1, IL10, BCO1, NYNRIN, DCTN1, DUSP16, ERF, TNS3, SYVN1, UQCRB, HS3ST4, GTF3C2, IKBKE, C1orf122, CENPP, MEIS1, C11orf86, ARHGAP19, RXRA, HOXB5, PDZK1IP1, NRIP3, C12orf43, TPM3,
ARHGAP33, INTS6, ARHGEF1, CSRNP3, BARX2, TSHZ2, MTMR3, GDF11, KCNE5, URM1, PRR13, SYT12, ELK1, C22orf39, FXR2, SNX33, DRC4, SLC6A17, ZFHX2, CDC42EP2, LASP1, RBM4, QKI, RBM14-RBM4, UPK2,
DAPK1, SHISA6, ADGRL1, DPF1, PRMT1, ATP2A1, ORAI3, EPN1, ARHGEF39, RAB11FIP5, COL1A1, TMEM164, SP1, SLC17A7, PIK3R3, FGFR1, PDK2, TFEB, AXL, BCL2L1, HOXB8, RPL23A, AIF1L, NTN1, FOSB,
PXMP4, IGFBP5, GNAT1, UGGT1, TP53INP1, NDST1, AP2A1, MMP19, KPNA4, SLC2A3, NRF1, ZXDC, IGSF3, ABLIM1, AGBL5, MEF2D, ARNT, ATOH8, HDAC11, SERPINE1, DHDDS, KIFC2, LINC03040, KCNK15, C11orf87,
TEKTL1, OSBPL5, KMT5C, BCLAF3, MYBL1, SYT11, CADM3, LENG8, ILDR1, CHRNE, SPOCK2, AGFG2, PARVA, CSNK1G1, SHB, ABHD15, SLF2, GLIS2, SYP, RASL10B, UQCC1, UBN1, GRM5, CELF1, BSN,
WNT1, ZMIZ2, CCDC97, SYT13, TRDMT1, CRY2, RAB11B, SLC43A2, ARL3, NAA50, CLEC16A, ZNF70, RNF157, KPNA6, TMEM151B, MED1, CACNG2, SZRD1, PDE1B, IPO9, TBC1D13, CNNM3, ABI2, RIOX2, NPTX1,
WIZ, KSR2, ANKRD28, RIMS3, MAP3K3, ZFX, MLEC, ZC3HAV1, HTT, SH3PXD2A, FOXP4, ZNF592, MBNL3, SCRT1, HIPK2, MAPT, LZTS1, MICOS10, C22orf46P, RAB22A, SPRY4, WDTC1, FRS2, GIGYF2, MSI1,
POU2F1, NOL4L, RORA, RNF222, PLEKHM3, HIF1AN, SYT2, NFIX, BACH2, NACC2, VPS53, ANKRD52, PACSIN1, TEF
